mir-196
Rattus norvegicus, miEAA, miRBase Family precursor

microRNAs (4):
- rno-mir-196a
- rno-mir-196c
- rno-mir-196b-2
- rno-mir-196b-1
